# embryonic precursor cell of adult muscle

Organism: Drosophila melanogaster
Source: FlyBase phenotype annotations (phenotypic class, or the anatomical structure affected)

Cell persisting from the embryonic stage that contributes to the adult musculature. During metamorphosis, myoblasts aggregate and fuse together to form the adult muscle either on the remnants of larval muscles or independently on the newly forming adult epidermis (Bate, 1993).

Genes whose perturbation gives this phenotype (2):
- tw (twisted): tw<unspecified> PMID:20644630
- insc (inscuteable): insc<22> PMID:7615665

Further genes annotated to more specific terms (9):
org-1, Poxm, cv, Ilp6, slou, spi, numb, S, hid

Identifier: FBbt:00003232
Synonyms: adult muscle precursor cell; adult myoblast
Parent terms: is a myoblast; is a trunk mesoderm derivative
Child terms with annotated genes: thoracic adult muscle precursor cell (1); abdominal adult muscle precursor cell (9)
